Organism: Pseudomonas aeruginosa PAO1
Source: Gene Ontology annotations
Aspect: molecular function
Evidence codes: IBA biological aspect of ancestor; IDA direct assay; IEA electronic annotation

Genes annotated directly (2):
- PA3750 (hypothetical protein): enables, IBA
- tesA (esterase TesA): enables, IDA PMID:23874889; IBA; IEA

GO term: phosphatidylcholine lysophospholipase A1 activity
Catalysis of the reaction: a 1-acyl-sn-glycero-3-phosphocholine + H2O = a fatty acid + H+ + sn-glycerol 3-phosphocholine.
Identifier: GO:0004622
Synonyms: phosphatidylcholine lysophospholipase A1-type activity
Parent terms: is a lysophospholipase A1 activity
